synaptic transmission, GABAergic (GO:0051932)
Danio rerio, FishEnrichr library GO Biological Process 2018

Set type: genes annotated to a Gene Ontology biological process

Genes (9):
gabra2a gabrg2 gabrg1 gabra6a gabra6b gabra5 gabra4 gabra3 gabra1
